Paracoccidioides brasiliensis: curated Gene Ontology annotations
Source: UniProt-GOA
Evidence codes: IDA direct assay; IMP mutant phenotype; IPI physical interaction; ISS sequence or structural similarity

homoserine dehydrogenase activity (molecular function, GO:0004412)
- PADG_00663 (Homoserine dehydrogenase): enables, IDA PMID:36934778

metallocarboxypeptidase activity (molecular function, GO:0004181)
- ECM14 (Inactive metallocarboxypeptidase ECM14): NOT enables, ISS

protein binding (molecular function, GO:0005515)
- PADG_04059 (Enolase): enables, IPI with UniProtKB:P02751 PMID:19429745

signal peptidase activity (molecular function, GO:0009003)
- SEC11 (Signal peptidase complex catalytic subunit SEC11): enables, ISS

L-methionine biosynthetic process (biological process, GO:0071265)
- PADG_00663: involved in, IDA PMID:36934778

L-threonine biosynthetic process (biological process, GO:0009088)
- PADG_00663: involved in, IDA PMID:36934778

adhesion of symbiont to host epithelial cell (biological process, GO:0044651)
- PADG_04059: involved in, IMP in interaction with taxon 9606 PMID:19429745

biological process involved in interaction with host (biological process, GO:0051701)
- PADG_04059: involved in, IMP in interaction with taxon 9606 PMID:19429745

symbiont entry into host (biological process, GO:0044409)
- PADG_04059: involved in, IMP in interaction with taxon 9606 PMID:19429745

endoplasmic reticulum membrane (cellular component, GO:0005789)
- SEC11: located in, ISS

extracellular region (cellular component, GO:0005576)
- ECM14: located in, ISS

mitochondrial inner membrane (cellular component, GO:0005743)
- COX16 (Cytochrome c oxidase assembly protein COX16, mitochondrial): located in, ISS

vacuolar membrane (cellular component, GO:0005774)
- PADG_00510 (Vacuolar membrane protease): located in, ISS

vacuole (cellular component, GO:0005773)
- ECM14: located in, ISS
